Disease: Ataxia with vitamin E deficiency
Species: Homo sapiens
Database: DisGeNET, all sources
UMLS: C1848533
Class: Disease or Syndrome

Score 0.3 or more (3):
TTPA APOA1 APOB

Score below 0.1, mostly text-mined (15):
FXN, ZFP36, SH3BP4, SETX, APTX, AFP, GNB3, IL6, MTHFR, NOS3, TNF, RRS1, COPRS, COQ8A, SRR
